Compound: Ginkgolide A
Species: Homo sapiens
Database: DSigDB
Evidence: PubChem bioassay activity

Targets (3):
- ABCB1 (ATP binding cassette subfamily B member 1)
- TTR (transthyretin)
- DRD1 (dopamine receptor D1)
